# MTERF2 (mitochondrial transcription termination factor 2)

Organism: Homo sapiens
Source: ChEA3 tissue library, lymphatic
Content: genes co-expressed with the factor in samples of this tissue

Co-expressed genes (300):
FAM174A, TMEM230, C3orf18, MCEE, GABARAPL2, ACTR10, MFF, ARL6, REEP5, CNBP, SRP9, PSMB1, GHITM, PPA2, PPCS, FAHD2CP, MRFAP1L1, OSTC, KYAT3, PRDX3, SNAPIN, LAMTOR3, SHLD3, ACTR6, TMEM126B,
KBTBD3, SSH3, SKP1, FKBPL, PEX2, LTAP1, RNF146, TVP23B, CDPF1, VPS45, ARL6IP5, PYURF, HMGN3, COPZ1, SDHAF3, ACP1, CGRRF1, APTX, SCP2, NUDT2, DLD, PSMD10, NDUFA5, METTL23, TSEN15,
RP13-104F24.3, IFT52, PSMC6, GNPDA2, SLC66A3, NDUFB8, NAA20, RP13-104F24.1, ELP5, SOD1, TINF2, UBB, SELENOF, NUP54, DNTTIP2, GDAP1, ATF4, UNC50, MRPL18, KRT10-AS1, COMMD8, SMIM11B, TUBG2, HADHB, ATRAID,
BNIP1, PPP2R3C, PSMA3, RABL3, GOLGA6L4, CDADC1, SUCLG1, STRAP, HSD17B8, MYL12A, ATP5PO, HACL1, POLR2K, BDH2, ATP23, SUCLA2, LRRC75B, DAD1, UBA3, EID1, ATP5F1C, POLR2G, NDUFS8, EEF1AKMT1, TSG101,
ATF4P1, ATF4P2, MAD2L1BP, FAM32A, TAF9B, IDH3B, NGDN, FBXO4, CHMP2A, DHRS7, ACOT8, MRPL43, ATAD1, KRCC1, SRP14, C14orf119, NDUFS5, PPIA, CHMP5, NPRL2, COMMD3, IST1, CCDC51, MYL12B, PSMG2,
ARL3, NELFE, PCMT1, WDR83OS, LMBRD1, BABAM2, TSNAX, TMEM14C, ORMDL1, ATG5, DGCR6L, PPCDC, NAT1, DAZAP2, NFYB, VTA1, RBM22, PSMA4, TIGD4, FPGT, COQ3, PGBD3, MRPL40, NDUFB10, CENPT,
PEF1, PRKAG1, ATP5PB, C1GALT1C1, NDUFA1, MRPL34, VDAC3, CTD-2510F5.6, NEDD8, EMC4, HAX1, ELMOD2, ZSCAN21, S100A4, MPC1, ATPSCKMT, PSMA1, SDF2, CCDC28A, VPS28, SMIM19, DUS4L, FASTKD3, TMEM14B, TMEM106C,
PPP6C, LMAN2L, ETFA, MRPL16, MRPL32, RP11-234B24.6, ATP5MC2, IFT43, KLHDC9, NDUFB4, STK24P1, ALDH3A2, ANAPC13, MAPDA, RBM45, CRELD1, NSMCE1, KATNA1, DCTN3, C11orf71, COXFA4, DHPS, THAP8, RPA2, MRPL50,
GLT8D1, COX14, MED29, NCR2, PTGES3, VMA22, CHCHD2, CYB561D2, YIPF1, CRYZ, MPZL3, NDUFA11, GET1, PDHB, RBPJ, YWHAQ, NDUFA13, ATP5F1B, ZDHHC6, AGL, HSPE1-MOB4, JAGN1, IDH3G, RLN2, INSIG2,
NMRK1, PMPCB, TMEM242, CROT, TAGLN2, ITGB1BP1, AZI2, NDUFA8, VPS29, ATP6V1G1, ZNF287, CIAPIN1, IP6K2, PIGH, PSMC5, NDUFC1, BCS1L, SBDSP1, TAF9, MTERF3, GPR108, POLR3GL, CALM2, SFR1, CCDC107,
ZNF449, DUSP12, PIGV, YAE1, KRTCAP2, RPL26L1, STXBP3, SLC35B3, SDHD, TRAPPC6B, ZNF181, SPIN2B, IDNK, NIT2, MTRES1, TRMT61B, HINT1, RANGRF, PDZD11, NDUFAF4, ECH1, ANO7, BSCL2, PRMT6, PIAS3,
ARL8B, NDUFB3, KARS1, SLC4A10, MCRS1, PSMA5, BACC1, SNRNP27, DYNLT3, EXOSC7, RWDD4, PGAP2, NPIPA7, OCIAD1, SPCS2P4, PSMC3, PSMD4, RNF181, COA3, MRPL9, CFL1P5, NDUFC2, TBCB, HINT2, ISCA1
